IFNAR2
Homo sapiens, miEAA, NPInter precursor

microRNAs (8):
- hsa-mir-137
- hsa-mir-181c
- hsa-mir-181d
- hsa-mir-196a-2
- hsa-mir-216b
- hsa-mir-32
- hsa-mir-6807
- hsa-mir-98
